Social Support
Homo sapiens, Enrichr library PhenGenI Association 2021

Set type: genes mapped to variants associated with a trait
Resource: https://www.ncbi.nlm.nih.gov/gap/phegeni

Genes (50):
ABLIM3 AQP4 CLCA2 COL19A1 CYTH4 EEF1A1P14 EMSY FAM114A1 GAPDHP42 GDF10 GLI3 HPGDS ITGBL1 KC6 KRT18P32 LINC00607 LINC01205 LINC01483 LINC02145 LOC100506944 LRRC32 MAPKAPK5P1 MIPEPP2 MIR3667HG MIR6880
MTND4P3 OCA2 PCAT18 PHB2P1 PLD5 POU6F2 PRKN PTPRT RAC2 RBFOX1 RBMXP1 RNA5SP231 RNU7-65P RPL17P45 RPL23AP12 RPL23AP22 RPL35AP11 RPL35P8 RPSAP64 RREB1 SCARB1 SLC7A1 SOS2 SSR1 UBL3
